GO term: caveola assembly
Species: Xenopus tropicalis
Database: Gene Ontology annotations
Description: The aggregation, arrangement and bonding together of a set of components to form a caveola. A caveola is a plasma membrane raft that forms a small pit, depression, or invagination that communicates with the outside of a cell and extends inward, indenting the cytoplasm and the cell membrane.
Identifier: GO:0070836
Synonyms: caveola formation
Parent terms: is a plasma membrane raft assembly
Aspect: biological process
Evidence codes: IBA biological aspect of ancestor; IEA electronic annotation

Genes annotated directly (2):
- XB5922676 (provisional ortholog of caveolin 3): acts upstream of or within, IEA
- pacsin2 (protein kinase C and casein kinase substrate in neurons 2): acts upstream of or within, IEA

Genes annotated directly: acts upstream of or within, IEA | involved in, IBA (5):
- cav3 (caveolin 3, gene 1)
- cav3.2 (caveolin 3, gene 2)
- cav1 (caveolin 1)
- XB5932841 (provisional ortholog of caveolin 2)
- cav2 (caveolin 2)
